Organism: Homo sapiens
Source: ChEA3 tissue library, lymphatic
Content: genes co-expressed with the factor in samples of this tissue

Co-expressed genes (300):
MAPK6, SLC35F2, FNBP1L, RARS1, ENDOD1, PLPP6, GFM1, APPBP2, PRKAA1, ACSL3, RGS9BP, CLCN3, MTMR9, JPT2, PGM3, SMS, TCAF1, RP11-142C4.4, SETD7, DEGS1, ACACA, MAOA, OSCP1, RP11-341B24.3, HACD3,
PIERCE2, DOLK, CLDN12, SLC45A3, GFM2, EDEM3, OTUD7B, ARHGAP42P2, RPL12P20, SELENOI, RAB6D, PEX10, CSPG5, GTF2E1, HDLBP, DNM1L, FADS2, CLTC, AP1S1, ATG12P2, RP11-599B13.9, ACLY, CYP4F27P, WSB2, TMED2,
ECI2, LMAN1, CLDN8, IBTK, ZBED8, MAGEA2B, TMED7, KB-1562D12.3, RP11-15B17.2, RWDD2A, KLK4, MIA3, SSR3, NRSN1, FOXD4, RNF225, AMACR, SPDEF, SLC38A2, CYP4F30P, C1orf116, KLKP1, NKX3-1, CTA-444M12.3, HMGCR,
ABCC4, LIMCH1, PRKAR2A, TMEM125, ZFYVE16, AMD1, ADAM9, LARP4, AC124312.1, TNFRSF10B, RP11-566K19.8, ARHGAP42P1, SP9, RP11-726G23.12, TRUB1, KLK2, KLK3, MBOAT2, KCNN2, COX7B2, STEAP1, DHCR24, FOXD4L5, CANT1, TWF1,
USP24P1, CREB3L4, CYP51A1, PYCR1, GPR158, SLC9D1, HES6, TMPRSS2, COX7A2P1, SRP54, BCAP29, UGT2B28, MPC2, GAGE13, SORD, TRIM49D1, ZMPSTE24, AC018865.11, STX19, RAB4A, RP11-439M15.1, MAGEA12, GSR, ABHD2, DNASE2B,
TRIM53BP, IMPG1, ULBP3, TARS1, XPOT, FOCAD, COPG1, NAT1, TLCD5, TLCD1, STT3A, RP11-700F16.2, KIFBP, EIF2S1, DBI, PIGN, HMGN1P12, ARFGEF3, RP11-525G12.1, TXNRD3, CLGN, RP11-566K19.11, CTD-2265D6.2, SAMD15, TRIM49D2,
CARTPT, LAMA3, SLC39A9, NCAPD3, IARS2, KIF3B, SYCE3, OR52Q1P, PGBD4P8, DDO, STX3, ODC1, IDH1, RP11-137L10.5, GAGE12F, GAGE12G, RP11-140C18.2, OR8B1P, RP11-142C4.5, OR8G3, AADAT, RAB11A, POTEI, CCNG1, OR52E7P,
MAGEA3, IGHV1OR15-6, RP11-1084J3.3, DBT, OR8F1P, TMEM52, ARL1, OACYLP, RP11-20I6.1, PGM2, UGT2B24P, REEP3, RP11-724O16.1, FAM114A1, KIF5B, SNX18P2, TRIM53AP, FAR1, CALR4P, RDH11, KLF2P3, GTF2IP3, MARCHF5, AC067940.1, C9orf152,
OSBP, RP11-429A20.2, CXADRP2, ITPRID2, TJP1, SLC33A1, MYO6, FECH, RP11-241F15.10, PHF2P2, RP11-1281K21.1, VCY, VCY1B, SLC2A12, RHOU, NARS1, IMPDH1P6, ELMOD2, PCDHGB1, MSMO1, PEX13, PDE10A, RP11-1315F8.2, RAB6C-AS1, ARMCX5,
BNIP3P39, ELOVL7, F2RL1, GNMT, MTCH2, TAF13, RP11-498E11.2, IL1RAPL1, RTCA, AC009237.2, FAR2P3, CH17-38B12.4, PAK1IP1, DHX32, COPB1, RP11-26J3.4, AC133551.1, TMX2P1, BDP1, MKRN2OS, PPP3CA, UAP1, RLN1, GSS, PALS1,
DDAH1, TP53TG3F, C9orf43, PIR, SHROOM2, MEAF6, STYXL2, RP11-546B8.3, KCTD3, PAFAH1B2, RP1-206D15.5, TMEFF2, AMELX, CYP51A1P3, AIMP2, ISCA1P4, MRPS35, RNF11, KRT8, OR8D1, CSAG1, ZNF812P, OR52E4, SNTB2, USP54,
PGAM1P4, MESP1, POTEF, MAGEA6, BNIP3, EPRS1, CTNNA1, SAR1A, DNAJC12, AC142525.1, EPB41L4B, CYP4F62P, GPR143, TEX2, RP11-211A18.1, FOXA1, FOXD4L4, METTL27, ZG16B, RP11-241F15.3, CLDN7, FPGT, MAGEA2, SLC39A6, SEPTIN11

Transcription factor: TIGD6 (tigger transposable element derived 6)
